Familial colorectal cancer
Homo sapiens, Enrichr library Rare Diseases AutoRIF ARCHS4 Predictions

Set type: genes associated with a disease
Resource: https://amp.pharm.mssm.edu/geneshot/

Genes (200):
ABCC1, ACIN1, ACTN4, ACTR2, ACTR3, ADAR, AHCTF1, AKT1, ANAPC2, ANKRD52, ANO6, APH1A, ARFGEF2, ARHGEF11, ARHGEF2, ATP13A3, ATXN1L, ATXN2L, B4GALT5, BCL3, BLTP2, CALR, CANT1, CANX, CARM1,
CCAR2, CCDC71, CD2AP, CERS2, CHMP4B, CHPF2, CLTC, CLUH, CMTR1, CNOT1, CPSF7, CTNNA1, CYFIP1, DHX37, DHX38, DIAPH1, DIDO1, DLST, DNM2, EEF2, EHBP1L1, EIF3B, EIF4B, EIF4G1, ELF4,
ELL, ERF, ESYT2, ETF1, FAM120A, FLII, FLNA, FOSL2, GAK, GANAB, GATAD2A, GCN1, GNA13, HDGF, HDLBP, HIRA, HNRNPL, HNRNPU, HNRNPUL1, HTT, HUWE1, IER3, IGF2R, IL13RA1, INCENP,
INPPL1, INTS1, IPO7, IQGAP1, IRAK1, ISY1-RAB43, KDM2A, KDM3B, KDM5C, KHNYN, KHSRP, KIFC1, LAMP1, LARP1, LASP1, LMNB1, LMNB2, LRRC59, MAPKAPK2, MED13, MGAT4B, MLEC, MOGS, MYH9, MYO1E,
MYO9B, NACC1, NCAPD2, NFKB1, NFKB2, NOP9, NOTCH2, NPLOC4, NUFIP2, NUP153, NUP205, NUP98, OGFR, OSBP, P4HB, PACSIN2, PARP4, PATL1, PBX2, PCNX3, PDCD6IP, PHRF1, PI4K2B, PICALM, PIP5K1A,
PKM, PLCB3, POM121, PPP6R1, PRKDC, PRPF8, PRRC2A, PTBP1, PTBP3, PTPN1, RAB35, RAD23B, RAPGEF1, RCC2, RCOR1, RNF169, RNF19B, SBNO2, SDF4, SEC16A, SEC61A1, SENP3, SEPTIN9, SLC39A7, SLC4A2,
SLC7A1, SMARCD2, SMCR8, SMG5, SND1, SNX9, SP1, STK24, STRN, SUPT6H, SURF4, SZRD1, TAOK2, TATDN2, TCF20, TEP1, TGOLN2, TICAM1, TKT, TLN1, TM9SF3, TMEM127, TMEM63B, TNIP1, TOPBP1,
TPM4, TRAF7, TRAPPC10, TRIM25, TRIM28, TRIP12, TRRAP, U2AF2, UBE2Z, UBE3C, UBP1, UBR4, UBTF, UGGT1, UPF1, USP12, USP7, VASP, WDR1, XPOT, ZC3H12A, ZDHHC20, ZDHHC5, ZFP91, ZNF592
